Organism: Mus musculus
Source: Mouse Genome Informatics, Mammalian Phenotype annotations of single-gene genotypes

Genes whose perturbation gives this phenotype (7):
- Bmp7 (bone morphogenetic protein 7): Bmp7<tm1.2Dgra>/Bmp7<tm1.2Dgra> PMID:19127565
- Col11a1 (collagen, type XI, alpha 1): Col11a1<cho>/Col11a1<cho> PMID:4100752
- Egfr (epidermal growth factor receptor): Egfr<tm1Rdk>/Egfr<tm1Rdk> PMID:10319864
- Flvcr1 (feline leukemia virus subgroup C cellular receptor 1): Flvcr1<tm1Etol>/Flvcr1<tm1Etol> PMID:23187127
- Foxc1 (forkhead box C1): Foxc1<ch>/Foxc1<ch>
- Foxc2 (forkhead box C2): Foxc2<tm1Blh>/Foxc2<tm1Blh> PMID:9106663
- Pitx2 (paired-like homeodomain transcription factor 2): Pitx2<tm1Jfm>/Pitx2<tm1Jfm> PMID:14623826

Further genes annotated to more specific terms (7):
- Dlx5 (distal-less homeobox 5)
- Dph1 (diphthamide biosynthesis 1)
- Prdm16 (PR domain containing 16)
- Psph (phosphoserine phosphatase)
- Ror2 (receptor tyrosine kinase-like orphan receptor 2)
- Rspo2 (R-spondin 2)
- Tmem107 (transmembrane protein 107)

Phenotype: small Meckel's cartilage
reduced size of the cartilage bar in the mandibular arch that forms a temporary supporting structure in the embryonic mandible and gives rise to middle ear bones and sphenomandibular and anterior malleolar ligaments
Identifier: MP:0030026
Synonyms: decreased mandibular cartilage size; decreased Meckel cartilage size; decreased Meckel's cartilage size; reduced Meckel cartilage size; reduced Meckel's cartilage size; small mandibular cartilage
Parent terms: is a abnormal Meckel's cartilage morphology
Child terms with annotated genes: short Meckel's cartilage (7)
